# Swt1

Organism: Mus musculus
Source: miEAA, miRTarBase mature

microRNAs (2):
- mmu-miR-181a-5p
- mmu-miR-34b-5p
